GO Biological Process Annotations 2023
Organism: Homo sapiens
Source: Harmonizome
curated annotations of genes with biological processes

guanosine metabolic process: DGUOK
  The chemical reactions and pathways involving guanine, guanine riboside, a nucleoside with a wide species distribution. (Gene Ontology, GO_0008617)
glucuronoside metabolic process: ABHD10, GUSB
  The chemical reactions and pathways involving glucuronosides, any compound formed by combination in glycosidic linkage of a hydroxy compound with the anomeric carbon atom of a glucuronate. (Gene Ontology, GO_0019389)
maintenance of nucleus location: SIRT1
cellular response to 2,3,7,8-tetrachlorodibenzodioxine: AHR, PDE2A
cellular response to glyoxal: PARK7
  Any process that results in a change in state or activity of a cell (in terms of movement, secretion, enzyme production, gene expression, etc.) as a result of a glyoxal stimulus. (Gene Ontology, GO_0036471)
melatonin biosynthetic process: AANAT, ASMT
  The chemical reactions and pathways resulting in the formation of melatonin (N-acetyl-5-methoxytryptamine). (Gene Ontology, GO_0030187)
metanephric epithelium development: OXSR1, PAX2, PAX8, WNT7B, WT1
  The process whose specific outcome is the progression of an epithelium in the metanephros over time, from its formation to the mature structure. An epithelium is a tissue that covers the internal or external surfaces of an anatomical structure. (Gene Ontology, GO_0072207)
cellular response to hydroxyisoflavone: UGT3A2
  Any process that results in a change in state or activity of a cell (in terms of movement, secretion, enzyme production, gene expression, etc.) as a result of a hydroxyisoflavone stimulus. (Gene Ontology, GO_0071413)
Golgi disassembly: CDK1, GBF1, GOLGA2, PLK3, STX5, VRK1
  A cellular process that results in the breakdown of a Golgi apparatus that contributes to Golgi inheritance. (Gene Ontology, GO_0090166)
endothelial cell fate specification: RBPJ
  The process involved in the specification of identity of an endothelial cell. Once specification has taken place, a cell will be committed to differentiate down a specific pathway if left in its normal environment. (Gene Ontology, GO_0060847)
regulation of protein homodimerization activity: ITGA4
  Any process that modulates the frequency, rate or extent of protein homodimerization, interacting selectively with an identical protein to form a homodimer. (Gene Ontology, GO_0043496)
glutathione derivative biosynthetic process: AKR1A1, GSTA1, GSTM1, GSTP1
  The chemical reactions and pathways resulting in the formation of glutathione derivative. (Gene Ontology, GO_1901687)
positive regulation of testosterone secretion: NMB
  Any process that activates or increases the frequency, rate or extent of testosterone secretion. (Gene Ontology, GO_2000845)
regulation of deoxyribonuclease activity: DFFA, NPM1, PCNA, SIRT1
  Any process that modulates the frequency, rate or extent of deoxyribonuclease activity, the hydrolysis of ester linkages within deoxyribonucleic acid. (Gene Ontology, GO_0032070)
sulfide oxidation, using sulfide:quinone oxidoreductase: SLC25A10, SQOR, TSTD1
  A sulfide oxidation process that proceeds via the reaction catalyzed by sulfide:quinone oxidoreductase. (Gene Ontology, GO_0070221)
mast cell proliferation: KIT
  The expansion of a mast cell population by cell division. (Gene Ontology, GO_0070662)
T-helper 2 cell activation: TNFSF4
  The change in morphology and behavior of a T helper 2 cell resulting from exposure to a mitogen, cytokine, chemokine, cellular ligand, or an antigen for which it is specific. (Gene Ontology, GO_0035712)
positive regulation of acylglycerol transport: LPCAT3, PRAP1
histamine metabolic process: HDC, HNMT, PRG3, SLC22A3, SLC29A4, TRH
  The chemical reactions and pathways involving histamine, a physiologically active amine, found in plant and animal tissue and released from mast cells as part of an allergic reaction in humans. (Gene Ontology, GO_0001692)
membrane raft distribution: CD2, MAL, NAXE, PTPRC, YJEFN3
  The process that establishes the spatial arrangement of membrane rafts within a cellular membrane. (Gene Ontology, GO_0031580)
zygotic specification of dorsal/ventral axis: CXXC4, SMAD2, SMAD6
  The specification of the dorsal/ventral axis of the embryo, through the products of genes expressed in the zygote. (Gene Ontology, GO_0007352)
cholesterol biosynthetic process via desmosterol: DHCR24, DHCR7, GLB1, SC5D
blood vessel lumenization: RBPJ
  The process in which a developing blood vessel forms an endothelial lumen through which blood will flow. (Gene Ontology, GO_0072554)
quinone catabolic process: CYP4F11, CYP4F12, CYP4F2, NQO2
  The chemical reactions and pathways resulting in the breakdown of quinone. (Gene Ontology, GO_1901662)
endothelial to hematopoietic transition: METTL3, SPI1, YTHDF2
sphinganine-1-phosphate metabolic process: SPHK2
  The chemical reactions and pathways involving sphinganine-1-phosphate, the phosphorylated derivative of D-erythro-2-amino-1,3-octadecanediol. (Gene Ontology, GO_0006668)
aspartate catabolic process: ASPA, DDO, GOT1, GOT2
  The chemical reactions and pathways resulting in the breakdown of aspartate, the anion derived from aspartic acid, 2-aminobutanedioic acid. (Gene Ontology, GO_0006533)
'de novo' pyrimidine nucleobase biosynthetic process: CAD, DHODH
  The chemical reactions and pathways resulting in the formation of pyrimidine nucleobases, 1,3-diazine, organic nitrogenous bases, beginning with the synthesis of a pyrimidine ring from simpler precursors. (Gene Ontology, GO_0006207)
male germ cell proliferation: DMRT1
  The multiplication or reproduction of male germ cells, resulting in the expansion of a cell population. (Gene Ontology, GO_0002176)
regulation of hyaluranon cable assembly: BMP7, HAS3, HYAL1
  Any process that modulates the frequency, rate or extent of hyaluranon cable assembly. (Gene Ontology, GO_1900104)
